Set: hair root
Species: Homo sapiens
Database: Harmonizome dataset TISSUES Curated Tissue Protein Expression Evidence Scores
Description: The enlarged basal part of a hair within the skin. (BRENDA Tissue and Enzyme Source Ontology, BTO_0000555)
Set type: tissue
Association: protein-tissue associations by integrating evidence from manual literature curation
Measurement: association by literature curation

Genes (54):
KRTAP19-8 KRTAP10-7 KRTAP20-3 KRTAP13-1 KRTAP8-1 KRTAP12-4 KRTAP10-4 KRTAP20-2 KRTAP5-7 KRTAP5-2 KRTAP10-1 KRTAP10-5 KRTAP5-11 KRTAP5-6 KRTAP19-5 KRTAP19-4 KRTAP10-8 KRTAP6-3 KRTAP13-2 KRTAP12-1 KRTAP10-11 KRTAP5-3 KRTAP12-3 KRTAP10-10 KRTAP6-1
KRTAP10-2 KRTAP13-4 KRTAP22-2 KRTAP5-1 KRTAP10-3 KRTAP20-4 KRTAP22-1 KRTAP5-4 KRTAP10-12 KRTAP20-1 KRTAP27-1 KRTAP12-2 KRTAP10-6 KRTAP5-5 KRTAP19-6 KRTAP15-1 KRTAP26-1 KRTAP19-1 KRTAP24-1 KRTAP25-1 KRTAP10-9 KRTAP21-2 KRTAP21-1 KRTAP5-10 KRTAP19-2
KRTAP19-3 KRTAP19-7 TYRP1 KRTAP5-8
